Organism: Homo sapiens
Source: Gene Ontology annotations
Aspect: biological process
Evidence codes: IEA electronic annotation; NAS non-traceable author statement

Genes annotated directly (5):
- AP1G1 (adaptor related protein complex 1 subunit gamma 1): involved in, NAS PMID:27057418
- AP1M2 (adaptor related protein complex 1 subunit mu 2): involved in, NAS PMID:27057418
- AP1B1 (adaptor related protein complex 1 subunit beta 1): involved in, NAS PMID:27057418
- SLC4A8 (solute carrier family 4 member 8): involved in, IEA
- AP1S1 (adaptor related protein complex 1 subunit sigma 1): involved in, NAS PMID:27057418

Complexes and other annotated entities (1):
- Endothelial AP-1 Adaptor complex, sigma1a variant: involved in, NAS PMID:27057418

GO term: basolateral protein secretion
The controlled release of proteins from a cell at the sides which interface adjacent cells and near the base.
Identifier: GO:0110010
Parent terms: is a protein secretion
